Organism: Mus musculus
Source: Gene Ontology annotations
Aspect: biological process
Evidence codes: ISO sequence orthology

Genes annotated directly (1):
- Parp1 (poly (ADP-ribose) polymerase family, member 1): involved in, ISO

GO term: positive regulation of myofibroblast differentiation
Any process that activates or increases the frequency, rate or extent of myofibroblast differentiation.
Identifier: GO:1904762
Synonyms: positive regulation of myofibroblast cell differentiation; up regulation of myofibroblast cell differentiation; up regulation of myofibroblast differentiation; up-regulation of myofibroblast cell differentiation; up-regulation of myofibroblast differentiation; upregulation of myofibroblast cell differentiation
Parent terms: is a positive regulation of cell differentiation; is a regulation of myofibroblast differentiation
Regulates: positively regulates myofibroblast differentiation
